Gene list: transcription by RNA polymerase II
Species: Homo sapiens
Database: Harmonizome dataset GO Biological Process Annotations 2023
Description: The synthesis of RNA from a DNA template by RNA polymerase II, originating at an RNA polymerase II promoter. Includes transcription of messenger RNA (mRNA) and certain small nuclear RNAs (snRNAs). (Gene Ontology, GO_0006366)
Link: http://amigo.geneontology.org/amigo/term/GO_0006366
Set type: biological process
Association: gene-biological process associations from curated gene annotations
Measurement: association by literature curation

Genes (193):
ABT1 ADRM1 ANXA2 ARRB2 ATF4 C5AR1 CBFB CCDC124 CCNH CCNK CCNT1 CCNT2 CDC73 CDK12 CDK7 CDK9 CEBPD COPS2 CREB1 CTDP1 CTR9 CYP27B1 DDX21 DEAF1 DEK
DPEP1 DRAP1 DTX1 E2F2 E2F3 EAF2 ELL ELL2 ELL3 ELOA ELOA2 ELOB ELOC ELOF1 ELP2 ELP4 ERCC2 ERCC3 ERCC6 ETV1 ETV7 FAM170A FOXE1 FOXE3 GCM1
GCM2 GLIS3 GMEB2 GTF2A1 GTF2A1L GTF2A2 GTF2B GTF2E1 GTF2E2 GTF2F1 GTF2F2 GTF2H1 GTF2H2 GTF2H3 GTF2H4 GTF2H5 HLTF HSF2BP ICE1 ICE2 IRF9 KLF13 LEO1 LHX1 MAF
MAZ MED1 MED16 MED17 MED18 MED20 MED23 MED26 MED27 MED4 MED7 MNAT1 MNT NCBP1 NCBP2 NCBP3 NCOA1 NCOA2 NFAT5 NFE2L3 NFIC NFIX NFKB1 NFX1 NFYA
NKX2-8 NKX3-2 NOCT NR1H2 NR1H3 PAAF1 PARP1 PAX1 PAX5 PBRM1 PCF11 PCID2 PEX2 PIR PKNOX1 PMF1 POLR2A POLR2B POLR2C POLR2D POLR2E POLR2F POLR2G POLR2H POLR2I
POLR2J POLR2K POLR2L PPARG PPARGC1A RARA RBMX RPRD1A RPRD1B RREB1 RTF1 RXRA RXRB S100A10 SCAF8 SETD2 SETX SKIC8 SNAPC1 SNAPC2 SNAPC3 SNAPC4 SNAPC5 SOX5 SRCAP
SSU72 SUB1 SUPT16H SUPT4H1 SUPT5H SUPT6H TAF1 TAF10 TAF11 TAF12 TAF13 TAF1A TAF1C TAF2 TAF3 TAF4 TAF4B TAF5 TAF5L TAF6 TAF7 TAF8 TAF9 TBP TBPL1
TCEA1 TCFL5 TFCP2 TFDP1 THRA THRB TRIM24 TRIP11 TRIP13 TSC22D1 XBP1 XRN2 YBX2 ZBTB1 ZBTB7B ZC3H8 ZNF141 ZNF345
